Organism: Canis lupus familiaris
Source: Gene Ontology annotations
Aspect: molecular function
Evidence codes: IEA electronic annotation

Genes annotated directly (2):
- MSH2 (mutS homolog 2): contributes to, IEA
- MSH6 (mutS homolog 6): contributes to, IEA

Genes annotated directly: enables, IEA (4):
ATR, PCNA, TREX1, WRN

GO term: MutLalpha complex binding
Binding to a MutLalpha mismatch repair complex.
Identifier: GO:0032405
Parent terms: is a mismatch repair complex binding
